MXD3
Homo sapiens, miEAA, TransmiR Transcription factors precursor

microRNAs (2):
hsa-mir-12136, hsa-mir-4485
